Gene set: RHBDD3
Species: Homo sapiens
Database: Enrichr library BioPlex 2017
Set type: proteins that physically interact with the named protein or belong to its complex
Resource: http://bioplex.hms.harvard.edu/

Genes (11):
- ENTREP1 (endosomal transmembrane epsin interactor 1)
- ENTREP3 (endosomal transmembrane epsin interactor 3)
- FNDC5 (fibronectin type III domain containing 5)
- GPR21 (G protein-coupled receptor 21)
- HTR3A (5-hydroxytryptamine receptor 3A)
- IL27RA (interleukin 27 receptor subunit alpha)
- KCNA5 (potassium voltage-gated channel subfamily A member 5)
- LRRC8B (leucine rich repeat containing 8 VRAC subunit B)
- SLC17A2 (solute carrier family 17 member 2)
- SLC18A1 (solute carrier family 18 member A1)
- TGOLN2 (trans-golgi network protein 2)
